Podiceps cristatus: curated Gene Ontology annotations
Source: UniProt-GOA
Evidence codes: ISS sequence or structural similarity

bicellular tight junction (cellular component, GO:0005923)
- N338_03828 (Alpha-actinin-1): located in, ISS

cell leading edge (cellular component, GO:0031252)
- N338_03828: located in, ISS
- N338_07883 (Cysteine and glycine-rich protein 1): located in, ISS

cytoplasm (cellular component, GO:0005737)
- N338_08467 (Eukaryotic translation initiation factor 4E): located in, ISS
- N338_12966 (superoxide dismutase): located in, ISS (part of pigmented layer of retina; part of outer plexiform layer of retina; part of retinal ganglion cell; part of camera-type eye photoreceptor cell)
- N338_07883: located in, ISS

cytoskeleton (cellular component, GO:0005856)
- N338_07416 (Actin, cytoplasmic 1): located in, ISS

dense body (cellular component, GO:0097433)
- N338_03828: located in, ISS
- N338_07416: located in, ISS

extracellular region (cellular component, GO:0005576)
- N338_01246 (Prolactin): located in, ISS
- N338_06196 (Ribosome receptor lysine/proline rich domain-containing protein): located in, ISS
- N338_08062 (Thyroglobulin type-1 domain-containing protein): located in, ISS

focal adhesion (cellular component, GO:0005925)
- N338_03828: located in, ISS
- N338_07883: located in, ISS
- N338_07416: located in, ISS

inner dense plaque of desmosome (cellular component, GO:0090637)
- N338_03828: located in, ISS

lamellipodium (cellular component, GO:0030027)
- N338_03828: located in, ISS

lateral plasma membrane (cellular component, GO:0016328)
- N338_03828: located in, ISS

outer dense plaque of desmosome (cellular component, GO:0090636)
- N338_03828: located in, ISS

perinuclear region of cytoplasm (cellular component, GO:0048471)
- N338_06196: located in, ISS
- N338_08467: located in, ISS

plasma membrane (cellular component, GO:0005886)
- N338_12946 (Protein kinase C alpha type): located in, ISS
- N338_07416: located in, ISS

sarcolemma (cellular component, GO:0042383)
- N338_03828: located in, ISS

secretory granule (cellular component, GO:0030141)
- N338_06196: located in, ISS

smooth muscle dense body (cellular component, GO:0030486)
- N338_03828: located in, ISS

stress fiber (cellular component, GO:0001725)
- N338_03828: located in, ISS
- N338_07883: located in, ISS

terminal web (cellular component, GO:1990357)
- N338_03828: located in, ISS

zonula adherens (cellular component, GO:0005915)
- N338_03828: located in, ISS

DNA geometric change (biological process, GO:0032392)
- N338_05616 (High mobility group protein B3): involved in, ISS

absorption of visible light (biological process, GO:0016038)
- N338_08609 (Rhodopsin): involved in, ISS

epithelial to mesenchymal transition involved in endocardial cushion formation (biological process, GO:0003198)
- N338_06196: involved in, ISS

light absorption (biological process, GO:0016037)
- N338_08609: involved in, ISS

mRNA stabilization (biological process, GO:0048255)
- N338_01563 (Glucagon / GIP / secretin / VIP family domain-containing protein): involved in, ISS

negative regulation of satellite cell differentiation (biological process, GO:1902725)
- N338_06285 (Glypican-1): involved in, ISS

negative regulation of skeletal muscle satellite cell proliferation (biological process, GO:1902723)
- N338_06285: involved in, ISS

positive regulation of skeletal muscle satellite cell differentiation (biological process, GO:1902726)
- N338_06285: involved in, ISS

positive regulation of skeletal muscle satellite cell proliferation (biological process, GO:1902724)
- N338_06285: involved in, ISS

prolactin secretion (biological process, GO:0070459)
- N338_01563: involved in, ISS

sarcomere organization (biological process, GO:0045214)
- N338_03828: involved in, ISS (occurs in skeletal muscle myoblast)

skeletal muscle fiber development (biological process, GO:0048741)
- N338_03828: involved in, ISS (occurs in skeletal muscle myoblast)

skeletal muscle satellite cell migration (biological process, GO:1902766)
- N338_04588 (Transforming protein RhoA): involved in, ISS

wound healing, spreading of cells (biological process, GO:0044319)
- N338_04588: involved in, ISS

DNA binding, bending (molecular function, GO:0008301)
- N338_05616: enables, ISS

DNA-binding transcription factor binding (molecular function, GO:0140297)
- N338_08467: enables, ISS

alpha-actinin binding (molecular function, GO:0051393)
- N338_03828: enables, ISS

calcium ion binding (molecular function, GO:0005509)
- N338_06420 (Troponin C, slow skeletal and cardiac muscles): enables, ISS

carbon monoxide binding (molecular function, GO:0070025)
- N338_12966: enables, ISS

enzyme binding (molecular function, GO:0019899)
- N338_08467: enables, ISS

eukaryotic initiation factor 4G binding (molecular function, GO:0031370)
- N338_08467: enables, ISS

four-way junction DNA binding (molecular function, GO:0000400)
- N338_05616: enables, ISS

oxygen binding (molecular function, GO:0019825)
- N338_12966: enables, ISS

protein homodimerization activity (molecular function, GO:0042803)
- N338_03828: enables, ISS

transcription corepressor activity (molecular function, GO:0003714)
- N338_04803 (Histone deacetylase 3): enables, ISS

vinculin binding (molecular function, GO:0017166)
- N338_03828: enables, ISS
